response to heat
Mus musculus, Gene Ontology annotations

Any process that results in a change in state or activity of a cell or an organism (in terms of movement, secretion, enzyme production, gene expression, etc.) as a result of a heat stimulus, a temperature stimulus above the optimal temperature for that organism.

Identifier: GO:0009408
Parent terms: is a response to stress; is a response to temperature stimulus
Child terms with annotated genes: heat acclimation (6); cellular response to heat (58)
Aspect: biological process
Evidence codes: IBA biological aspect of ancestor; IDA direct assay; IEA electronic annotation; IEP expression pattern; IGI genetic interaction; IMP mutant phenotype; ISO sequence orthology; ISS sequence or structural similarity

Genes annotated directly (31):
- Crnn (cornulin): involved in, IEA; ISO
- Hpcal4 (hippocalcin-like 4): acts upstream of or within, IMP PMID:32015563
- Hspa2 (heat shock protein family A (Hsp70) member 2): involved in, ISS
- Ckm (creatine kinase, muscle): involved in, ISS
- Nmi (N-myc (and STAT) interactor): involved in, IEA; ISO PMID:25088258
- Calca (calcitonin/calcitonin-related polypeptide, alpha): acts upstream of or within, IMP PMID:11166483; IMP PMID:16118273
- Asic3 (acid-sensing ion channel 3): acts upstream of or within, IMP PMID:11754838; IMP PMID:12060708
- Pirt (phosphoinositide-interacting regulator of transient receptor potential channels): acts upstream of or within, IMP PMID:18455988
- Hsf1 (heat shock factor 1): acts upstream of or within, IMP PMID:10545106
- Igf1 (insulin-like growth factor 1): involved in, IEA; ISO
- Cntnap2 (contactin associated protein-like 2): involved in, IMP (part of response to pain) PMID:29429934; IGI with Mtor PMID:31874168; IGI with Akt1 PMID:31874168
- Sod1 (superoxide dismutase 1, soluble): acts upstream of or within, IMP PMID:16942767
- Trp53inp1 (transformation related protein 53 inducible nuclear protein 1): acts upstream of or within, IDA PMID:11557757
- Eif2b5 (eukaryotic translation initiation factor 2B, subunit 5 epsilon): involved in, ISS; ISO; IEA
- Akt1 (Akt serine/threonine kinase 1): involved in, IGI with Cntnap2 PMID:31874168; IGI with Mtor PMID:31874168
- Mtor (mechanistic target of rapamycin kinase): involved in, IGI with Cntnap2 PMID:31874168; IGI with Akt1 PMID:31874168
- Casq1 (calsequestrin 1): acts upstream of or within, IMP PMID:19237502
- Osm (oncostatin M): acts upstream of or within, IMP PMID:14985435
- P2rx3 (purinergic receptor P2X, ligand-gated ion channel, 3): acts upstream of or within, IMP PMID:15927378
- Scn11a (sodium channel, voltage-gated, type XI, alpha): involved in, IMP PMID:27224030
- Gclc (glutamate-cysteine ligase, catalytic subunit): involved in, ISS; IEA; ISO
- Trpm2 (transient receptor potential cation channel, subfamily M, member 2): involved in, IMP PMID:27562954
- Nos1 (nitric oxide synthase 1, neuronal): involved in, IEA; ISO
- Psip1 (PC4 and SFRS1 interacting protein 1): involved in, IDA PMID:11027629
- Slco1b2 (solute carrier organic anion transporter family, member 1b2): acts upstream of or within, IMP PMID:29337310
- Hspa1a (heat shock protein family A (Hsp70) member 1A): acts upstream of or within, IMP PMID:14701760; IDA PMID:18755693
- Hsp90aa1 (heat shock protein 90, alpha (cytosolic), class A member 1): involved in, ISS
- Scn2b (sodium channel, voltage-gated, type II, beta): acts upstream of or within, IMP PMID:16870743
- Hspa1b (heat shock protein family A (Hsp70) member 1B): acts upstream of or within, IDA PMID:18755693
- Trpv1 (transient receptor potential cation channel, subfamily V, member 1): acts upstream of or within, IMP PMID:10764638; ISO | involved in, IEA
- Lrp11 (low density lipoprotein receptor-related protein 11): involved in, IEP (occurs in amygdala) PMID:25262641

Genes annotated directly: involved in, IEA (5):
Dnaja1, Dnaja2, Dnaja3, Dnaja4, Trpv4

Genes annotated directly: involved in, ISO (5):
- Eif2b2 (eukaryotic translation initiation factor 2B, subunit 2 beta)
- Eif2b4 (eukaryotic translation initiation factor 2B, subunit 4 delta)
- Map2k7 (mitogen-activated protein kinase kinase 7)
- Eif2b3 (eukaryotic translation initiation factor 2B, subunit 3)
- Eif2b1 (eukaryotic translation initiation factor 2B, subunit alpha)

Genes annotated directly: involved in, IBA (5):
- Hspb1 (heat shock protein family B (small) member 1)
- Hspb2 (heat shock protein family B (small) member 2)
- Hspb6 (heat shock protein family B (small) member 6)
- Cryaa (crystallin, alpha A)
- Cryab (crystallin, alpha B)

Further genes annotated to more specific terms (50):
Ano1, Arpp21, Atxn3, Bag3, Cetn1, Clpb, Daxx, Dhx36, Dhx9, Dnajb1, Eef1d, Eif2s1, Fgf1, Hikeshi, Hmox1, Hsbp1, Hsbp1l1, Hsf3, Hsp90ab1, Hspa8, Hspd1, Htra2, Ier5, Il1a, Il1r1,
Irak1, Myof, Nf1, Nup160, Pdcd6, Pdcl3, Pmp22, Prkaca, Rasa3, Rbbp7, Scara5, Slc52a3, Slu7, St8sia1, Stac, Stub1, Sumo1, Tcim, Tfec, Tpr, Trpa1, Vcp, Xylt1, Ywhae, Zfp976
